Axial muscle weakness
Homo sapiens, DisGeNET, all sources

UMLS: C1843697
Class: Finding

Score 0.1 to 0.3 (28):
- ACTA1 (actin alpha 1, skeletal muscle)
- BIN1 (bridging integrator 1)
- CFL2 (cofilin 2)
- CRYAB (crystallin alpha B)
- DES (desmin)
- LAMB2 (laminin subunit beta 2)
- LMNA (lamin A/C)
- MT-TL1 (mitochondrially encoded tRNA leucine 1 (UUA/G))
- MT-TL2 (mitochondrially encoded tRNA leucine 2 (CUN))
- MT-TN (mitochondrially encoded tRNA asparagine)
- MT-TS1 (mitochondrially encoded tRNA serine 1 (UCN))
- MYH7 (myosin heavy chain 7)
- NEB (nebulin)
- RYR1 (ryanodine receptor 1)
- TPM2 (tropomyosin 2)
- TTN (titin)
- COLQ (collagen like tail subunit of asymmetric acetylcholinesterase)
- LARGE1 (LARGE xylosyl- and glucuronyltransferase 1)
- SPEG (striated muscle enriched protein kinase)
- KLHL41 (kelch like family member 41)
- POMT1 (protein O-mannosyltransferase 1)
- BICD2 (BICD cargo adaptor 2)
- GMPPB (GDP-mannose pyrophosphorylase B)
- POMT2 (protein O-mannosyltransferase 2)
- LMOD3 (leiomodin 3)
- SELENON (selenoprotein N)
- FKRP (fukutin related protein)
- KLHL40 (kelch like family member 40)
